# ATMIN (ATM interactor)

Organism: Homo sapiens
Source: ChEA3 tissue library, retina
Content: genes co-expressed with the factor in samples of this tissue

Co-expressed genes (300):
TAX1BP1, MYO1D, DNAJC3, ERP44, TMED10, RP11-64B16.2, FBXO7, MYRIP, MFAP3L, SLC39A6, GNS, LAMP2, TACC1, HOMER2, S1PR5, GRAMD4, ATG4A, LCNL1, PARM1, TM9SF2, STIM2, CD79A, HSPB8, MESD, ZNRF3,
AKIRIN1, PLPBP, AHCYL2, ABHD2, GALNT1, STRIP2, ZZEF1, USP53, CTNNAL1, PPP2R5A, C1R, LNX2, NFE2L1, RHOQ, ABCD3, TMEM245, MIEF1, ITGAV, TATDN2P3, C1S, ELOVL5, TAB2, STK24, SLC7A2, ENPP2,
CDR2, MAP2K4, ZNF57, OSTM1, RAB11FIP1, TMEM87A, BEST1, SLC2A12, RASSF8, SDC2, COLEC12, AXIN2, ALDH3A2, ARFGEF2, SNTB1, AP1S2, ENPP4, SEC23B, CILP2, TMED5, EPB41L4B, PDK3, RASGEF1A, RPN2, DENND1C,
GNA13, RASL12, GGA2, ITPRID2, ST13, RNF13, TGDS, C19orf38, TMEM59, SERPINE3, RNASE1, TRPM1, TRPM3, SAV1, MITF, TBL1X, PITPNA, ASAH1, GOLM2, CENPBD1P, LPIN2, PRKAR1A, NEDD4L, SGCG, FLRT3,
LGMNP1, DTNA, TEX2, SERPINF1, ACSL1, DNAJB9, HIBADH, TXNDC11, RAB1A, HSDL2, SC5D, CRYL1, HSPE1P3, TMLHE, SDCBP, APP, CRYBG1, SLC46A1, ARHGEF37, MAPK6, ERLIN2, ALDH9A1, ARHGEF6, OSBPL1A, DNAJC1,
RAB3IL1, GOLPH3L, ZNF106, MAN2A1, SGK3, RNF114, FICD, TOM1L1, INTS6, DERL2, SLC13A3, ST6GALNAC2, ZNF317, STK24P1, GOT2P3, SLK, SNAP23, XBP1, TMEM235, NANOS1, ABI1, DUSP4, SUPT6H, CTD-3214H19.4, HSD17B12,
C6orf89, SCGB1D2, PKP4, SARAF, ARNT2, ABR, PSEN1, ZNF18, HPS3, FGFR2, BMP7, NPFFR1, GCA, IL6STP1, TRPM7, UBE2G1, FUT7, ARL1, STARD7, NEO1, IMPACT, PDXDC1, DAZAP2, MOCS1, RP11-903H12.5,
UNC5B, PEX12, PIP4P2, TMCC3, AC006116.27, CCDC47, ALG2, PDLIM5, PNPLA3, LONP2, GPNMB, GSTA1, SRPRA, TSPAN13, RNF185, REEP5, PALS1, RAB14, USP38, VGLL4, RAB27A, ADPRH, ANKMY2, ZFAND5, FAM13A,
FLVCR2, NOAZFP, NT5DC1, GOT2P2, SLC44A3, FBXO33, TYRP1, PRKCD, C8orf88, RNF103, STAT3, ZNF416, GH1, B3GNT2, MT-CO1, ELOVL7, GINM1, KCNE2, P2RY2, CDC14B, COL8A2, PLIN4, LSR, SLC3A2, FRS2,
XXBAC-B444P24.10, FAM110C, TMEM268, AKAP10, NSFL1C, SLC41A2, RDH11, RWDD4P2, NCAM2, CTSL, VTI1B, GULP1, ILRUN, RBM46, TVP23B, HLCS, EEIG1, SLC39A12, USP51, NUCB2, LRRC1, STIM1, KREMEN1, FUT5, TRAFD1,
FECH, SPTY2D1, SMOC2, BUD13P1, ARMCX3, ATP1A1, IFNLR1, GJB1, CPXM2, STT3B, SLC31A1, C14orf180, CHMP1B, N4BP1, LMBRD1, GSPT2, TTC23, DCT, RP11-134F2.8, ERMN, TADA2B, H6PD, SH3BGRL, GID4, YBX2,
ARRDC4, NCOA4, TOR1AIP1, PIGN, PDGFD, AFG3L2, MYLIP, TMEM98, PLD5, WWTR1, DUSP15, CNDP2, RP11-134F2.7, ASB12, DVL3, HSD17B4, APLN, SNAP29, APPBP2, SLC35G1, ZSCAN32, ANKRD29, DHRS3, SASH1, PRDM16
